Organism: Canis lupus familiaris
Source: Gene Ontology annotations
Aspect: biological process
Evidence codes: IBA biological aspect of ancestor; IEA electronic annotation

Genes annotated directly (1):
- EVI2B (ecotropic viral integration site 2B): involved in, IBA; IEA

GO term: positive regulation of neutrophil differentiation
Any process that activates or increases the frequency, rate or extent of neutrophil differentiation.
Identifier: GO:0045660
Synonyms: up regulation of neutrophil differentiation; up-regulation of neutrophil differentiation; upregulation of neutrophil differentiation
Parent terms: is a positive regulation of granulocyte differentiation; is a regulation of neutrophil differentiation
Regulates: positively regulates neutrophil differentiation
